Disease: Severe Sepsis
Species: Homo sapiens
Database: DisGeNET, curated associations
UMLS: C1719672
Class: Disease or Syndrome

Associated genes (24):
- IL10 (interleukin 10): score 0.40; CTD; 1 papers
- PROC (protein C, inactivator of coagulation factors Va and VIIIa): score 0.40; CTD; 2 papers
- TNF (tumor necrosis factor): score 0.40; CTD; 3 papers
- TLR4 (toll like receptor 4): score 0.37; CTD; 1 papers
- LTA (lymphotoxin alpha): score 0.36; CTD; 1 papers
- HMGB1 (high mobility group box 1): score 0.34; CTD; 2 papers
- ANGPT1 (angiopoietin 1): score 0.32; CTD; 1 papers
- CASP3 (caspase 3): score 0.31; CTD; 1 papers
- LBP (lipopolysaccharide binding protein): score 0.31; CTD; 1 papers
- NOS3 (nitric oxide synthase 3): score 0.31; CTD; 1 papers
- TGFB1 (transforming growth factor beta 1): score 0.31; CTD; 1 papers
- ADM (adrenomedullin): score 0.30; CTD; 1 papers
- ADORA2A (adenosine A2a receptor): score 0.30; CTD; 1 papers
- ADORA2B (adenosine A2b receptor): score 0.30; CTD; 1 papers
- CSF3 (colony stimulating factor 3): score 0.30; CTD; 1 papers
- IFNA2 (interferon alpha 2): score 0.30; CTD; 1 papers
- IFNG (interferon gamma): score 0.30; CTD; 1 papers
- CXCR2 (C-X-C motif chemokine receptor 2): score 0.30; CTD; 1 papers
- MIF (macrophage migration inhibitory factor): score 0.30; CTD; 1 papers
- MMP9 (matrix metallopeptidase 9): score 0.30; CTD; 1 papers
- NOS2 (nitric oxide synthase 2): score 0.30; CTD; 2 papers
- MAPK1 (mitogen-activated protein kinase 1): score 0.30; CTD; 1 papers
- MAPK3 (mitogen-activated protein kinase 3): score 0.30; CTD; 1 papers
- TGFBI (transforming growth factor beta induced): score 0.30; CTD; 1 papers
